Organism: Homo sapiens
Source: Harmonizome dataset COMPARTMENTS Text-mining Protein Localization Evidence Scores (part 2 of 2)
Set type: cellular component
Association: protein-cellular component associations from automated text-mining of biomedical literature
Measurement: association by text-mining

Genes, continued:
SLC5A2, GPANK1, CCR5, TMIE, PLB1, SYT3, KPTN, EPHB4, ATXN3, ERVW-1, SHF, RAP2A, SEPTIN6, BTBD3, MYO9B, TRPV3, MDH2, DAAM1, CA10, CD209, SCRIB, EEF1A1P6, CDIPT, SNX10, AIPL1,
SYNCRIP, NUFIP2, ETV5, ENTPD3, OPN1SW, GLIS3, SSTR2, COL18A1, ITLN1, CXCR2, CPNE6, CHRM4, ZFYVE27, ARHGEF3, MGAT5, SOX1, GABARAP, PDSS1, LILRA6, TPRN, CSNK2A1, MYO1D, IGSF8, PIGY, SOCS2,
IQGAP2, AK7, PTK2B, AQP8, RAPGEF4, GJC2, KNCN, PDZD7, TMEM237, ATP8A2, RDH8, FAM161B, PDE6G, IMPG2, DHDDS, PDE6H, GALNT16, GALNT11, PDE6A, OPN1LW, SDR9C7, GRIK2, PDC, TMEM231, TCTN1,
NME8, PDE6C, RDH12, UNC119, LRAT, SPZ1, ELOVL4, ATP5MK, KATNAL2, TCTN3, PDE6B, SLC26A8, PALMD, CLPP, TMEM245, CEP162, CATSPERB, CATSPERG, PALM3, PALM2AKAP2, CNGB3, NCR3, TRAPPC4, ACD, HTR7,
ATP6V0D1, TRAPPC3, ARMC9, SDCBP2, NUP85, SYNGAP1, DGKB, IQSEC3, H2BC11, MYO3B, TBC1D32, LRFN5, PPP1R9A, DLGAP3, ZC4H2, ATP6V1F, PRR7, ZDHHC8, CDHR1, PDLIM5, SFXN2, GUCA2A, ULK3, ANKMY2, HOMER3,
RD3, ADGRL3, RGS9, CEP170, SLC12A5, CFH, PRICKLE1, CDKL5, GLE1, KLK15, JADE1, CDC42BPG, SLC20A1, AKAP11, KCNU1, MATN3, PLEKHA2, TCHH, DZIP1L, CEP83, KCNN2, FGD3, HTR6, RP1, GRHL1,
NUP214, CPZ, KIZ, FOXD2, CDC42EP3, INPP4A, DIAPH2, NUBP1, SLC38A5, PLPP6, PLAAT5, GNAT2, PITPNM1, ERH, CD302, S100A1, HES5, UBR5, KDELR1, SSX2IP, TRAPPC8, TBX22, MYO7B, PKD1L2, MYB,
SH3TC2, ZNF174, ARHGEF5, FLII, STX8, CDHR2, NUP133, GNG7, UFSP2, CTSZ, DRGX, CEP41, PRODH, PARD6B, RASGRF2, NINL, DZIP1, GDF7, LPIN3, TRAK2, COMP, DNAAF5, PTCHD3, SYNE2, CPLX3,
SLITRK5, CHM, SERF1A, SERF1B, APBA1, SEH1L, RFX7, MLEC, NPFFR2, MSI2, TUT4, ZAN, FRMD1, MGLL, RILPL1, TANC2, GPR88, CCR8, PCDHGA10, ARR3, GRXCR1, SNX18, DCDC2, CROCC, PPP2R2D,
ITPKB, AGTPBP1, SPARC, PRB3, GUCA1A, PLEKHA1, RAB20, ARHGAP39, PIK3AP1, SNX33, CFAP97, KRIT1, MORN4, EBF2, EXOC6, ARHGAP44, TNNT1, PKD2L2, STARD6, DACT2, ELMOD3, MCHR2, ADGRG1, AGL, ELMOD1,
CRIPAK, LHFPL5, THEMIS, PARD3, CYP4V2, AQR, STK38, RAB2A, TPD52L1, MIR190A, NUBP2, CFAP418, TTC17, CATIP, EFCAB7, PCARE, ARHGAP36, IQCE, PRKCG, RSPH3, CRISP1, VCX, VCX2, VCX3B, FRMD3,
ADAM9, ANXA13, LOXHD1, RNASE13, PAQR7, RBBP9, RHOBTB1, SMAD4, MAPK4, OXR1, DYNLRB1, LRRTM1, DRC7, EXO5, TTLL8, RAPGEF1, RAB8B, TMC1, CSPG4, TBX6, KCNG1, GMPS, RALGDS, AKAP14, POLR2L,
VCX3A, HNRNPA1, MREG, SEPTIN12, SCD, NETO2, CEACAM16, USP16, PTCHD1, MRS2, AK1, EVI5L, FCHSD1, CAMK4, SSTR4, TBC1D30, CNOT1, PPARGC1B, FBXO33, SPTBN2, DYNLL2, TBCCD1, YKT6, LZTS2, SEPTIN7P2,
HOXC6, GALNS, SNTN, BEST2, CCNO, NFYB, DAW1, CFAP161, CCL23, ELMOD2, TMEM138, GPC5, ATP6V1H, SQLE, ASIP, MON1A, SPRR1A, GPR37L1, ZDHHC2, DAGLB, CES5A, TBCC, DLG2, PSTPIP1, FGF13,
GLIS2, GABRA1, ULK4, TLL1, RAB5C, MIR107, BRSK1, SPOP, DHX36, JPT2, SCD5, ANKS6, PPM1E, SPAG17, ADAMTSL1, ZMYND10, SLC51A, PODXL, FGFRL1, DYNC2I1, FBF1, SFTPA1, ABI2, PIP4K2B, PDE1A,
CATSPER1, TAOK2, CUX2, SPAM1, RETREG3, C10orf90, HNF1B, SASH1, MAPKAPK5, LPAR4, RAB11B, PJVK, RAB21, DRD1, NECTIN2, SPEF1, PREX2, CPEB2, IFT43, GIT2, BARHL1, GJC3, MAFF, RTTN, PLEK2,
CCM2, ZC3H12A, PCM1, MYO18A, CCDC13, TTYH1, LGALS8, LIN28B, SYNGR2, C3, ANAPC2, NOX3, GAS1, TESC, CTNS, DNAH10, MYH14, FGF12, CPLX4, TAPBP, S100A5, ITGB1BP1, TNPO1, TTC29, CEP89,
INMT, DHRS2, POLL, WDR1, OBSL1, SVIL, XPR1, PAQR5, PRKCD, ZFP62, KCTD17, TBX2, TANC1, CYP24A1, MRO, FURIN, KIF24, ARF5, ALDH18A1, BTK, MUC13, EDF1, EIF4EBP2, ARHGEF4, WASF1,
OTOG, SLC8A2, GPBAR1, CCDC78, PSMD4, TPGS1, STK3, ARL13A, ESD, DPP10, TBPL1, APRT, BICC1, PMM2, PIKFYVE, CPOX, NME5, PROK2, SORCS3, FOXA2, FHL1, ANKRD6, TBC1D24, INPP1, RAB5A,
IPPK, RLN2, ZIC1, PYCR1, RASGRF1, GBE1, CCDC88C, TOR1A, XPOT, CEP70, FDFT1, CHN1, FLCN, SLC4A10, CEP295, TBX3, LARS1, SMC3, TENM2, STX12, MLLT1, NBPF10, PARK7, IQSEC1, MIR21,
WWTR1, ITGB5, DAB2IP, S100P, DCAF8, ARPC2, MIER1, RAB11A, SNHG12, ONECUT1, CDCP1, ATP8B1, FMNL1, UROD, PLAG1, INF2, USP5, TECR, RALGPS2, MNT, ARHGEF26, SMC5, HHIP, HINT1, FCHSD2,
DIMT1, MC4R, ACAP2, SLC25A18, KCMF1, CDC42EP5, LAMTOR1, SV2C, MMP11, CDC42BPA, EMILIN1, TECTB, ARV1, PPP1R7, ICOSLG, POF1B, ARHGEF17, UBE4A, MYO1H, RPL11, MBOAT7, GLIS1, DGKD, AGA, RILPL2,
GOLGB1, EDN2, RECK, SPX, ZNF346, YJU2B, ARAP2, CCKBR, CEP72, NUPR1, NSG1, PITPNM2, LIG3, CTSK, MAP3K13, BRAP, LMLN, OPCML, DOCK9, ZFR2, NRG4, NME3, NCBP2, ERN2, PRLR,
CCL1, CRYBA1, POU6F2, GOPC, GFI1B, RCC2, ADD1, SNTA1, NME4, CEP63, ADAT3, PRPF31, CTTNBP2NL, MCF2L, HACE1, RASGRP2, NEK4, TAF4, ABI3, HAS1, GLO1, NOL3, ADGRG6, ARL2BP, ACTBL2,
MAP1S, AFAP1L1, ZMYND19, ARHGEF2, LRFN4, SOD1, AXIN2, GRM3, MYD88, APPL2, PSD2, NOCT, MAT1A, YIF1B, BAG5, USE1, FCER1A, CEP43, LAYN, FEM1B, FBXW10B, NEBL, RDH5, CETN3, MOB2,
COPA, STK38L, DGKG, ELMO3, CDC34, LIF, SSNA1, TSPAN5, CPVL, KIFC2, MYLK3, SMPX, C19orf12, RAB7A, CYP26B1, NSMCE2, NOTO, PIK3C2A, GDAP1, ZMPSTE24, GRB14, SYT16, PDE1C, LRRC3B, CACNG5,
CKAP4, CDC14A, C8G, OPN1MW, SRGAP1, SH3YL1, FAM3A, SCN1B, TAS2R38, ZBTB20, KRT24, FANCF, PTH1R, PTGER1, TFPT, AURKA, CBY1, MRRF, ATP6V0C, CDON, ANKH, MOB1B, TRIM10, ERC1, CSNK1E,
GRB7, NOXA1, UBA6, UGDH, CLPS, YWHAZ, RAB43, PLK1, CAD, ACVR1, BAIAP2L2, TRIM26, TAX1BP3, PRDM10, N4BP3, CYSLTR1, BRD1, RBP1, PPFIA4, DGKA, SLC16A8, RUFY3, SLC67A1, MAPK8IP2, FCGR2A,
NUB1, TBKBP1, TUBD1, KLHL17, CTBP1, LHX8, MAP1LC3A, DLGAP4, KATNA1, ARHGAP17, DOCK2, TRIM15, RHOT2, SMC6, RAB40B, SAXO6, SPG21, ADORA3, BNIP2, TUBGCP4, ETFA, PPCDC, AFG2A, ABI3BP, PPFIA2,
RFX5, PLA2G6, HUNK, OR10A4, TRIM11, FBXO7, BMP1, PIR, CTBS, GABRB2, EXOSC5, PRLH, B3GNT6, PAX7, SPHK1, RGS6, TOR1AIP1, PIGB, TMEM50B, LYPLA1, DOK6, MN1, ZFYVE21, CLASP1, SLC75A1,
UFM1, RAB34, SHISA9, MED12, CAMKV, GNL2, FNBP1, PTPRH, KCNN3, TBC1D7, CIC, EPS8L3, PYM1, SMC2, IFI30, PRND, MAZ, CAMLG, CCR6, IDI1, CYP17A1, JAKMIP1, TADA3, EPS15, POMGNT1,
NEUROD4, P2RY1, MDGA2, HEPHL1, FBXO45, PPP1R14A, VNN2, HPSE2, RALB, IL16, PTOV1, KCNQ4, RAPGEF6, FBXW7, NENF, CD2, ZNF804A, TRPV5, FTCD, CYP4F22, MPHOSPH9, CWC15, TBL1X, TMOD2, PLPPR4,
OR5K1, TNFRSF11A, HOXB1, ARAP1, PTPN18, ARFGEF2, ASS1, ASPG, PLA2G5, LIMA1, SIX5, DAAM2, PPM1F, SYTL5, CLN3, PPAN, DDX19B, WIPF3, GLMN, DYRK2, NLRC4, ABHD12B, SCX, APOLD1, PAK2,
CHRM1, CKAP2, LEFTY1, PSIP1, SBF2, BHLHE22, HNRNPDL, VPS36, LRBA, CLEC14A, ATP2B4, HGFAC, KIF26B, ANKRD28, EN1, CYP19A1, PSEN2, CYP46A1, MED8, IGSF9, NSMAF, LRRC25, NFYC, MAST4, AK2,
BAG3, CDC37, GKN1, PTPN20, ST6GALNAC5, LSM4, PPT1, NEDD8, DPF1, DNASE2, NOX1, H1-1, LHX9, RIC8B, REG3A, MOB1A, CLDN3, CACNG2, TPRG1L, FBXW10, GSE1, LPAR2, TSPEAR, FPR1, FAIM2,
CCDC38, SNORD118, PPP2R2A, CHAF1A, HMCN1, RAB25, SLC25A12, DUOX1, GJA8, PUM2, ADD3, WASHC2C, PRG2, PBK, TBC1D15, TEKT5, ULK1, ITIH2, CHRNA5, FADS1, PRRX2, MIP, NRXN3, SRM, UCHL3,
SCYL3, CLPB, SLC16A4, VAMP4, SLC9A8, KCNB1, ADAMTS1, MAPK1IP1L, EEF2, GKN2, PCDHB16, CCR1, MKLN1, HRC, PTGR1, RPL10, MELTF, SLC39A10, SLC13A2, KANK2, CALCB, ESCO2, RHOU, ANLN, CYTH4,
RAB11FIP1, POLE, EPS8L1, ATP1B1, KRT37, MISP, SLC17A3, ESM1, GNL1, NOXO1, DTX3, CCDC28B, C4BPA, COQ7, MTMR9, DLC1, ATP2B1, ANAPC4, HEG1, FGD5, SLC9A4, RHAG, CPN1, LBX1, WDFY2,
SCN4B, SERPINB3, NDST1, CD48, AKIRIN1, CIB2, SLC22A1, CDC42EP2, PEX5L, DAPP1, IL9, HS6ST1, MICA, SLC5A6, OR4F29, PPP1R11, EPN2, AOPEP, MACF1, TUBB1, IFNA2, PACS1, HAS2, TENT4A, MIR183,
DNTTIP2, SLC6A20, PPA1, LRP5, GDF1, SERPINH1, ICA1, PODN, MPP4, FAM110C, SHC4, MYH10, GFI1, NEK11, C4B, NEK6, THSD7A, SLC12A7, SLC22A10, RMND5A, SLC17A4, SLC7A4, SLC22A2, MCOLN2, AMH,
GMPR, ATP6V0B, AIDA, AMOTL2, PIGG, SLC5A10, GCSAM, AGK, IL15, STIL, ADAMTS3, GRK3, PRR16, TCN1, MEIS1, CEACAM3, TMEM97, COLEC12, B4GALT4, SLC7A11, MSRB3, GBP5, MORF4, SLC5A9, YES1,
DEGS2, LMBR1, SDS, BIN1, ARPC5, AP3B2, CNTN3, CLEC11A, RALBP1, BST1, SLC13A3, HOXD11, CD163, NHSL1, NHSL2, CYB5R3, FCGRT, CDC16, CPM, VEGFB, AQP6, MAFB, UBD, PLD1, NEK2,
AGBL4, CC2D2B, MEOX2, OPTN, RNASE3, ABR, SLC28A1, BIN2, ZG16, CYP27B1, ADAM12, KLRK1, CLNS1A, TM4SF5, NBL1, SLC7A7, PLEKHH2, DNAH1, SLC5A8, TUBA1B, YRDC, PLCB1, GCGR, PARD3B, DNAAF19,
DAPK2, ADGRF5, CFAP410, NAIP, ZNF675, TAAR5, ORAI1, SLC22A12, RBMS2, SIL1, SLC26A4, GBX2, AKAP12, ARL5B, KIAA0753, CCDC14, PARVG, RAB40AL, SLC26A1, SETD7, TNIP1, CD300LG, EFHC2, CD58, NANP,
THEM4, INPP5B, COMMD5, IFT70B, GDF11, NUDC, GPR22, FIBP, KIR2DL3, ADAMTS4, GP2, RIC8A, ARHGEF10L, INPP5K, ADAMTS16, ALG1, ECE1, MSH2, DNAL1, SPICE1, RGS4, PAEP, LMNB1, HLA-DPA1, CARMIL2,
GFER, DMAC2L, SLC19A1, LAMB1, ANKRD42, BTC, MINK1, FAR2, HHLA1, C1D, PTDSS1, EEF1A2, FYRD1, HBEGF, TTLL10, MBNL2, DCTN2, SULT1A4, BATF, SERPINF2, TPBG, SERPINB8, AFF2, FLT4, FAM215A,
PIP5K1C, TBC1D10A, MTMR6, SCP2, POMT1, SPMIP6, PPCS, FTO, SPRR2B, RGS12, THPO, WIPF2, AXL, COX17, SHPK, PAX8, GAB1, TJP2, POPDC1, MUC12, TSPAN9, ATMIN, HFE, DEUP1, GCA,
CDO1, SIGMAR1, MUC6, MMP25, C1S, STOML3, LPAR1, PLCB2, RHOT1, MIR197, CEP192, USHBP1, EPN3, SHD, PTK2, BAG6, SLC2A7, XPO5, CAND1, KIAA0319, CYP3A5, ANKK1, SSH2, PPEF2, MAP3K7,
HAPLN2, RNF167, OPN3, PTPDC1, CNTNAP4, KLK7, MYO1F, NEURL1B, NEK10, HTRA1, FOXO3, GLP2R, LGR5, P4HTM, TRIM71, NPR2, ACCS, MSLN, MC3R, EHD4, MMP13, PLEKHN1, SLC5A4, HSD17B2, ITLN2,
BICD2, MTMR3, NDP, ITGB6, CYTIP, CUTA, SLC41A2, FXR1, HS3ST5, PPBP, IAPP, HECTD1, TWIST1, IRS2, GRB10, AMD1, CNN2, PDE4D, GTF3A, ZNF629, KCNK1, ZNF569, ZNF763, ZNF501, MUC17,
LAD1, HCLS1, SAMM50, ZNF44, MAEA, PURA, PLCE1, SSH3, PTPRT, BCL6B, TULP2, SELENBP1, WTIP, SLC2A8, VAMP7, ENOPH1, MADD, EIF3A, ARHGEF16, PAF1, CTNNA1, PIP, SFI1, NBPF1, MYL9,
DACT1, CDK5R2, AMOT, SECISBP2, CCT3, AKAP10, HAPLN3, AMT, DRC9, INPP4B, FTMT, CEP76, SLC35D2, CDX1, PLSCR1, PDCD4, SHKBP1, SLAMF7, RAPGEF3, RRAS2, WDR44, GLOD4, SYNE3, CMC2, ERN1,
TSPAN12, ZNF436, MMP15, SDHAF2, PLEKHG6, ACP4, NGB, EMCN, CDKN1B, TSPAN8, RGS8, CINP, RIN2, LMCD1, PARM1, CCKAR, FPGS, ARHGAP22, SLC12A8, LEAP2, SH2D5, ELK4, SLC6A18, FKBP15, KCTD12,
SLC25A31, DUT, FHL2, CRYZ, PEG3, TTLL4, GRAP2, HTN1, SNTB1, SERPINA6, F12, KAT2B, ARHGAP8, INPP5D, F3, CDC25B, TDRD7, DCTN5, MAPK7, SEM1, PHLDB1, DUOX2, NBPF15, NOS1AP, UBQLN3,
CAB39, AGAP1, PPIE, AKR1C4, SQOR, SIX2, ETHE1, MAP3K10, SLC5A12, RGS14, ARHGEF10, DDIT3, PFN3, EXOC8, NPY5R, LCA10, ANGPTL4, FARP1, LY96, GNS, SLCO2B1, ASL, PIK3R2, GPM6B, IQUB,
PCTP, LEF1, MMP19, PPP1R16B, TGS1, MADCAM1, TOPORS, LIM2, ATP8A1, ACTR3, HGD, HOOK2, CDC42SE1, SLC51B, PGRMC2, COL1A1, DMRTA1, TRPM4, HMBS, ADCY5, TNFAIP1, KRT12, IGFBP3, SCGB1D2, TMEM11,
PRSS21, LGALS13, IL4I1, TMPRSS13, LOXL2, KLHL27, RHOJ, GGA3, CPB1, GPX3, GCNT4, RUFY1, BRINP3, SGK1, PEBP1, STK25, SCGB1A1, HPRT1, PHACTR4, PPP3R2, MST1, ITIH1, DSC3, CCND2, ALDOA,
LASP1, CCR10, ABCG4, GABARAPL2, FMN2, THBS4, GPR176, ATP6V1B1, PTPRB, CYCS, CABS1, DEK, RASD1, CRIP1, INSM1, IGHV3-30, PCCA, UPK1B, SHMT1, PHLDB2, MEGF10, REG3G, CHST3, NAA15, GABBR2,
FCGR3A, TUBA4A, KRT4, LTBP1, SH2B1, TESK1, SSTR5, NGDN, CCDC88A, ARHGDIB, NMT1, FIBCD1, GRIN3B, KIAA0319L, NPTX2, RNF31, PTGIR, DBNL, MPEG1, MAPRE1, FCF1, CANT1, SPIRE2, IER2, BBOX1,
LRRTM2, ACO1, GP6, FOSB, NMS, UNC45B, KLK3, KRT17, CPLX2, POC5, BTG2, CARS1, PLAUR, NLE1, GPR45, ITGB4, EREG, ADSL, PCMT1, RNASE10, EIF5A2, FGF9, SFRP2, NEXMIF, ASB2,
PDE4C, REEP1, SPTLC2, ENTREP3, CPEB4, NBPF8, GNG13, TACSTD2, GC, SLC29A1, UPF3A, MAP6D1, TNFRSF10C, PIP5K1A, GCNT1, GIP, HNF1A, PIK3CG, FOXO4, AKAP7, RAB28, WWOX, ITGB7, ESAM, ST18,
CLCN2, NAV3, THEM5, HAX1, PDS5B, ITGB8, CHRM5, SPATA21, IGSF5, OAZ1, CDC42SE2, SASS6, ICMT, WDR81, NAT2, OSGEP, LAX1, GSKIP, STON1, FBN2, EHD2, FLNC, PDLIM2, TSSK6, ZBTB17,
SLC16A5, CGB5, CGB7, TCF21, FER, RAX2, H2AZ1, SIX3, ZFAND2A, FXYD6, FRMPD4, TUFT1, MARCKSL1, CRNN, SENP3, OPRD1, ATP2B3, SHBG, TRIM50, SLBP, MMP24, SPATA4, CGB3, LRP12, NR1D1,
GCNT2, NDUFAB1, SCN1A, TSGA10, MARK4, CGB8, RPS14, DPP8, SORBS2, PPEF1, GRK5, RUNX2, DPP9, FBXL20, TPSG1, FNDC3A, MDGA1, ADGRE1, TIAL1, NAALADL1, HMOX2, MAST3, SNTG1, NOSIP, KLHL1,
KCTD8, UPF3B, GZMM, LONP1, SLC3A2, ATP2A2, HES1, GPC1, HLX, KCNJ14, SMAD5-AS1, SLC27A4, ABLIM3, VPS26B, DCLK2, NAT14, BDKRB2, PVR, CHMP2B, FGFR3, SPRED1, PEX2, TENM4, RBX1, COL8A1,
DLX5, RAB18, ROS1, BIN3, NCBP1, CDSN, CXCR5, NEK3, AOC3, SCRG1, TCN2, PRPF3, CDH8, BLOC1S2, RNF216, MMP12, MCM6, HOXB7, ICOS, SGSM3, AJUBA, FOXL2, RBMS1, TSPAN7, LMBR1L,
EPM2A, SAA4, LYPD3, CLIC4, LSS, XYLT2, SLC22A3, SHB, BMAL2, ATXN7, GFRA2, TUBB2A, MYH2, BOC, NET1, MMP8, NOD1, AGO1, GH1, ADORA2B, CLIC1, ASPA, NXF5, PIAS3, CDKL3,
SLA, ZNF699, FMNL2, FOXL1, ZNF41, STT3A, PTP4A2, ABCB11, KIF6, SDK2, RAP2C, RAB27B, CERK, EXOC2, SMARCA2, ACO2, IGFBP1, LY75, PLOD1, ARL6IP1, NAGK, CIDEB, IBSP, HMGCS2, CNTN5,
IGKV3-20, ACAP1, STC1, NVL, DEFB103A, HOXA4, HJV, MICALL2, CRYGD, PRPF8, SKOR2, IGHG1, CCL19, TEF, ACSL1, STK10, SLITRK2, GFRA3, TRIM44, HYLS1, SLCO1B1, CACNA1D, ADGRE2, NOSTRIN, CTNNA2,
CCL25, PLCB3, SLC6A17, UNC13C, ECI1, NISCH, TTLL7, TGFB3, ZNF79, CDC27, DDR1, SLC25A3, RSU1, DNAJB1, MAP2K3, FCER1G, VDR, TP53I3, TFR2, SYT7, RARA, FABP5, LRRTM4, CYTH2, LCK,
FFAR3, DNAAF10, S100A8, PER3, TMOD3, SREBF1, LIPF, CCR4, ALKBH2, PCLO, DEFA5, SRA1, HMMR, CCL20, KHDRBS1, CD244, IDH2, GPR55, MRTFA, MEPE, CUL3, FAT4, XPNPEP1, CAPN6, EPCAM,
CLTC, HNRNPM, TIMP4, NDE1, LMNA, NR2F6, DTNA, CCL14, RARG, B3GALNT1, MAPKAPK2, SNAPIN, GH2, COL8A2, PTK6, SLC22A13, CES2, STMN1, FOXM1, KIRREL1, SRI, NPY2R, METTL13, CELF4, C7,
CTNNBIP1, MAP3K5, ACER2, SEC63, UBQLN2, APOA1, JMJD6, SERPINB2, KLK11, FXYD5, DIO2, NAAA, RASGEF1B, DNASE1L1, TRPM6, DIDO1, CHD4, CACNA1H, PTH2, RPAP3, NXPH1, ATP6V0A2, DLL3, GPR50, AHSG,
MSLNL, ADAMTS5, BCL11A, ARHGAP6, KCNN4, NAALAD2, CDV3, HS3ST1, PARVA, HNRNPC, SSTR1, STIM1, ZNF81, WFDC2, QPRT, NHLRC1, ADNP, MAPK10, SEPTIN3, CLEC7A, CRABP1, DSPP, PHB1, SORL1, H2BC26,
IFNB1, CCL13, H2BC18, H2BC9, SLC13A5, H2BC5, IRAK3, RABEP1, PDE9A, MAGED1, CD14, ACAP3, CRIP2, H2BC7, H2BC4, GABARAPL1, CNIH2, ABCB4, ESS2, GNAZ, MSRA, TSHR, H2BC1, LLGL1, LCP1,
SKIC3, CAP1, HTRA2, SPON2, STX1B, ZNF135, CACNA1G, DLX2, LMTK2, ISX, GHSR, NACC1, SRP54, STXBP5L, BCR, FKTN, PANX3, ID2, KLK8, RIOX2, WHAMM, GORASP2, LDB3, RBPJL, BLOC1S5,
HAVCR1, SLC13A1, KCNK10, FGF7, ADGRL1, GPR179, LOXL1, UBE2K, SH3KBP1, SKAP2, JPH4, CMKLR1, DOCK8, SNRNP40, SLC16A6, GPR139, MOGS, EPGN, DDX4, SGMS2, ASRGL1, LGMN, SLC13A4, HRH2, KCNAB1,
SATB2

Gene list: cell projection
A prolongation or process extending from a cell, e.g. a flagellum or axon. (Gene Ontology, GO_0042995)
